# Agranulocytosis

Organism: Homo sapiens
Source: Harmonizome dataset DISEASES Curated Gene-Disease Association Evidence Scores 2025
Set type: disease
Association: gene-disease associations by integrating evidence from manual literature curation
Measurement: association by literature curation

Genes (9):
TCIRG1 ELANE CSF3R HAX1 G6PC3 WAS GFI1 VPS45 JAGN1
